Organism: Homo sapiens
Source: Enrichr library Rummagene transcription factors
Set type: gene sets mined from supplementary tables of open-access papers
Resource: https://rummagene.com/

Genes (233):
RAB31, SYDE1, LCP2, IFITM2, STAT6, PECAM1, MFGE8, HEXB, ZC3H12A, SNX33, SH3RF3, LIMS2, STAB1, VEGFC, ELF1, TMEM63A, PPP2R5A, BCAM, TMEM47, ETS1, LATS2, ANXA11, IRAK3, LIMA1, SCARF1,
NFKB1, TNFSF10, IFITM3, TRIM34, NMI, EPHA2, DNASE2, NFIA, FCGRT, ATP8B1, SQOR, HACD4, SYPL1, SYNPO, YAP1, GBP1, LAMB2, NOTCH2, ARHGAP42, RASSF3, ABHD15, RRAS, AXL, RRBP1, TFPI,
ARPC1B, TM4SF1, TCIRG1, SAT1, CAT, TCF7L1, SESTD1, HFE, NOS3, RAB29, TGFB1, LRP10, PLIN3, DDX60, LTBR, RILPL2, MYO1E, MALL, MR1, PHLDB2, SH3TC1, GBP3, EHD4, RIN3, ITGA5,
GPR137B, MVP, TMEM35B, PDGFRB, TENT5A, CARD6, RHBDF2, PRSS23, ETV6, CD302, TMBIM1, APOBEC3F, ELK3, LYN, ADAP2, ELMO1, STK3, RGL1, PFKFB2, XRCC5, KDM1A, ZFP36L1, TRAM1, CASP5, ARRDC2,
ACSS1, CCND2, IL4R, SASH1, NOTCH1, PTPN14, SSBP3, VCL, TRIM38, TNFRSF1A, TRIM14, GSDMD, NFIC, RHOJ, CALD1, MYL12B, LPAR6, TGIF1, ANXA6, TPD52L2, STMN1, PICALM, MMRN2, TLN1, MYH9,
GIPC3, IGFBP4, CRTAP, CASP4, FZD4, KCNK6, ABHD14B, TMEM109, CASP7, APOBEC3D, PLPP3, SMIM10L1, TPP1, TRIM56, MBOAT1, PLS3, APOBEC3G, MGLL, OLFML1, TMEM204, SNAP23, ENG, CSF1, STARD8, SORBS3,
PIEZO1, MPRIP, TLR2, ARHGEF6, PDLIM1, OAF, NIBAN1, FMO4, ADGRE5, GYG1, GIT2, TRIP6, EHD2, B4GALT1, APOBEC3B, SH2B3, PEAR1, NRROS, FAM120A, SP100, MAML2, ARHGAP31, SLC43A1, CBX1, PALM2AKAP2,
WWTR1, PML, STOM, MLKL, CAVIN1, ADPRH, RNASET2, MYL12A, IGFBP7, OSTF1, AHNAK, A2M, WHAMM, ABI3, ZFYVE21, SH3BGRL, NECTIN2, NET1, MYLK, ADGRF5, IL6R, TGFBR2, S100A16, ITPRIPL2, PARP14,
GPC2, DIPK2B, ADGRE2, RREB1, CAV2, TRIM21, STING1, MVB12A, TRAM2, NHERF2, TNFRSF14, VASP, SUSD6, NFKB2, HHEX, SUCLG2, SLC44A2, ICOSLG, KIF1C, YBX3, BICD2, AGTRAP, S1PR1, ZBTB7B, MAPKAPK2,
BCL3, UBA7, TBC1D2B, VSIR, GBP2, MGAT1, APOBEC3H, SYNJ2

Gene list: PMC6451017-41598 2019 42107 MOESM11 ESM.xlsx-all PHOX2B As Effector lincRNAs-mRNA Genes PHOX2B
Study: PMC6451017
